Organism: Homo sapiens
Source: Harmonizome dataset HMDB Metabolites of Enzymes
Set type: metabolite
Association: protein-metabolite associations by manual literature curation
Measurement: association by literature curation

Genes (34):
- LIPA (lipase A, lysosomal acid type)
- MOGAT3 (monoacylglycerol O-acyltransferase 3)
- LIPE (lipase E, hormone sensitive type)
- PNLIP (pancreatic lipase)
- APOA1 (apolipoprotein A1)
- PNLIPRP1 (pancreatic lipase related protein 1)
- APOC3 (apolipoprotein C3)
- LIPF (lipase F, gastric type)
- MOGAT1 (monoacylglycerol O-acyltransferase 1)
- SLC27A1 (solute carrier family 27 member 1)
- PNPLA3 (patatin like domain 3, 1-acylglycerol-3-phosphate O-acyltransferase)
- CD36 (CD36 molecule (CD36 blood group))
- LPL (lipoprotein lipase)
- APOB (apolipoprotein B)
- APOA5 (apolipoprotein A5)
- DGAT2 (diacylglycerol O-acyltransferase 2)
- PNLIPRP2 (pancreatic lipase related protein 2 (gene/pseudogene))
- DGAT1 (diacylglycerol O-acyltransferase 1)
- CES1 (carboxylesterase 1)
- MOGAT2 (monoacylglycerol O-acyltransferase 2)
- PNPLA4 (patatin like domain 4, phospholipase and triacylglycerol lipase)
- LIPG (lipase G, endothelial type)
- PLB1 (phospholipase B1)
- CEL (carboxyl ester lipase)
- LIPC (lipase C, hepatic type)
- APOE (apolipoprotein E)
- CETP (cholesteryl ester transfer protein)
- P4HB (prolyl 4-hydroxylase subunit beta)
- MTTP (microsomal triglyceride transfer protein)
- CPT1B (carnitine palmitoyltransferase 1B)
- CPT1A (carnitine palmitoyltransferase 1A)
- MGLL (monoglyceride lipase)
- APOA4 (apolipoprotein A4)
- CPT2 (carnitine palmitoyltransferase 2)

Set: TG(20:2n6/22:4(7Z,10Z,13Z,16Z)/18:4(6Z,9Z,12Z,15Z))
Link: http://www.hmdb.ca/metabolites/HMDB53544
